ARBACLOFEN
Homo sapiens, Probes & Drugs

Targets (6):
- GABBR2 (gamma-aminobutyric acid type B receptor subunit 2): agonist
- GABBR1 (gamma-aminobutyric acid type B receptor subunit 1): agonist; biochemical pActivity 4.5
- CYP2C9 (cytochrome P450 family 2 subfamily C member 9): biochemical pActivity 4.8
- CYP2D6 (cytochrome P450 family 2 subfamily D member 6 (gene/pseudogene)): biochemical pActivity 6.1
- CYP1A2 (cytochrome P450 family 1 subfamily A member 2): biochemical pActivity 4.5
- CYP2C19 (cytochrome P450 family 2 subfamily C member 19): biochemical pActivity 5.6
